Organism: Homo sapiens
Source: ChEA3 tissue library, brain
Content: genes co-expressed with the factor in samples of this tissue

Co-expressed genes (300):
TGIF2LY, RPL26P3, RPS15AP32, TMPRSS11F, RP11-95J11.1, IFNK, RP13-582O9.6, RP11-798K23.5, LLNLF-191C12.1, RP11-1023L17.2, ZNF300P1, TMPRSS11A, RP11-304C12.4, PPP2R1B, RPL7P49, RBM17P4, MED6P1, BNIP3P16, NR2E3, SPAG11B, CTR9, TAS2R12P, OR13C1P, AKR1B1P7, RP11-536C10.12,
POLR3C, DENND1B, AC003989.3, UBE4A, RP11-823P9.3, SEC22B, RP11-15E18.5, WDHD1, TSNAX-DISC1, SCPEP1, ZNF512, GPR18, RP11-109M19.4, SMURF2P1, RP11-203I2.2, RP4-687K1.2, PABIR3, NIT2, HMGA2, LRCH3, ZNF397, PRH1, GGTLC2, DOCK11, RP11-3K24.1,
RBM17P3, AF131215.1, ZNF214, BNIP3P17, RP11-744O11.2, AAR2, BEND3P1, DMXL1, SOX6, ZBTB10, RP13-395E19.4, ZNF662, UBA3, CEP192, CREB5, PPP6R3, RP11-507D14.4, BUB1, POM121L7P, DPYSL2, LINS1, TMPRSS11D, SYNE2, CNOT9, NPHP3,
COX7CP1, CENPF, RP11-767L7.2, ACTG1P24, LBR, LRRC37A14P, DHX40, ZNF440, ATP2C2, RP11-420K10.1, RGS13, PIBF1, LDHAL6CP, VN1R81P, TAF1A, PHIP, RPL35AP31, EIF4E, EPS15P1, MEIS3P2, IGDCC4, GNAI3, FIGN, PRR4, RPS3P2,
ULK4P1, AC011043.1, RP11-98J23.2, RP11-539G18.1, DDX6, USP9X, PRAMEF1, DCAF13, VPS54, RP11-144C15.2, TAS2R13, PPIP5K2, WFDC11, RPL21P32, RP11-526A4.1, ZNF876P, ZC3HAV1L, BZW1, AL023806.1, RP3-449O17.1, USP34, ZNF626, ASPM, CDK1, CCDC73,
HMGCS1, MCCC2, GIN1, HNRNPA1P37, LINC02898, ALG9, RTKN2, RP11-484L7.2, BRD8, TSC22D2, PTCD3, SRSF6, RBM4, SKIC3, RP11-382J24.2, KDM2B, HLTF, LAMTOR3, GSS, CSNK1A1, SMARCAD1, CTC-421K24.1, CREB3L4, DPH6, ANP32E,
TXNDC2, LDHAP1, BNIP3P26, SOX9, EFCAB13, PAPSS1, NEIL3, TENT4B, CAPZA1, DNAJC24, STK17B, PKD2, RP11-1319K7.1, RP11-195E2.2, ACLY, STT3A, AL365202.1, ATM, SLC22A25, ESD, SNRPGP10, LRRC10, BEND4, NBPF19, PIK3AP1,
CALM2, BNIP3P10, RP11-572P18.1, UTY, C1QTNF9, DDX10P1, SAR1A, PAN3, ASLP1, FUT8, TECRL, SEPTIN11, UGT2A1, KIF14, RP5-1021I20.4, RP11-268I9.1, PMS2P4, ARSK, CKAP2L, BIRC2, RP11-801G16.2, SEPSECS, ADGRE1, CASP2, AC002429.5,
BARD1, FDFT1, FAM117B, AEBP2, SUGT1, C9orf72, ENTPD1, ZNF248, TBL1XR1, NUDT13, PRORP, CLN5, FCF1P2, TUBB, ARID2, PCMTD1, RANBP17, KRABD2, BAG4, ADAM28, PBK, UBA6, PCDHGA8, CAPZA2, LRP6,
EPPIN, SMC2, MORF4L1, C18orf54, RDH16, ERO1A, RP11-386I23.1, RO60, RPS4XP5, TEDDM2P, MAP1B, HMGB1P41, PCBD2, KIF20B, MMS22L, CTB-51E13.1, TFAP2C, TOP2A, NOSTRIN, RAD51AP1, CLEC4M, TRPV1, NHSL1, RP11-313P13.4, ZNF506,
ZNF286A, RTL4, AGO4, HSD17B7, PDLIM1P4, PTBP2, MICE, DDX3X, SP4, RPS4Y1, CFTR, FANCL, SETMAR, ING3, ZNF792, S100A7A, STX8P1, ZNF827, DISC1, ZNF429, USP47, SQLE, NDST2, HIF1A, FAT4,
ANKRD10, STAG1, TMEM263, NR2E1, CTD-2554C21.2, XRCC4, GPR82, ZNF518B, ZNF101P2, RIMKLB, RP1-76C18.1, UBE2G1, COPS4, PABPC1P11, ZC3H12C, CCDC14, REST, CCDC18, TRIM59, PRDM5, DMRTA2, GTF2IP7, NEDD1, MINDY4, HAT1

Transcription factor: ZNF45 (zinc finger protein 45)
